Organism: Mus musculus
Source: Gene Ontology annotations
Aspect: biological process
Evidence codes: IBA biological aspect of ancestor; IMP mutant phenotype

Genes annotated directly (1):
- Tmem232 (transmembrane protein 232): acts upstream of or within, IMP (part of spermatogenesis; occurs in testis) PMID:37371084 | involved in, IBA

GO term: spermatid cytoplasm removal during spermiation of flagellated sperm
The process of removing the majority of the cytoplasm and organelles from a spermatid as it develops into a mature flagellated sperm cell.
Identifier: GO:0160087
Parent terms: is a developmental process involved in reproduction; part of spermatogenesis
